Organism: Mus musculus
Source: Alliance of Genome Resources curated wild-type expression
Aspect: anatomical structure

Genes expressed here (2):
- Tll1 (tolloid-like): (TS17, RNA in situ) PMID:10331975
- Tmsb4x (thymosin, beta 4, X chromosome): (TS16, RNA in situ) PMID:14516662

Structure: common atrial chamber left part endocardial lining
Identifier: EMAPA:16815
Parent terms: is a common atrial chamber endocardial lining; part of common atrial chamber left part
